# CTCF_C2C12_mm9_1 (part 2 of 2)

Organism: Mus musculus (genes given as human orthologs)
Source: Harmonizome dataset ENCODE Transcription Factor Binding Site Profiles
Set type: transcription factor binding site profile
Association: gene-transcription factor binding site profile associations by binding of transcription factor near transcription start site of gene in cell line
Measurement: transcription factor DNA-binding by ChIP-seq

Genes, continued:
DUSP8, BTBD10, ABCA2, CELF1, CSNK2A2, DENND4C, LTBP4, MTX1, RBM22, STAT6, AKTIP, SEMA7A, ARL4A, UST, DNAJC11, SDF4, CACNA1H, CSTL1, ABHD18, TRAF3, PIDD1, GBX1, DTNB, CIDEB, FBXO32,
C1orf52, MEI4, AQR, AIPL1, MTNR1A, SH3RF3, LURAP1L, SP9, GCLM, ALDH8A1, SCGB1C1, CD151, MRPS6, GABBR1, RND3, VPS50, PLCL1, PTP4A2, ELAPOR1, FPGS, CDK14, DAZAP1, TYRO3, USP25, ITGA4,
METTL8, EFNB2, GCHFR, CNNM4, FNDC8, RO60, MET, QSER1, SMAP2, ARHGEF39, LYRM4, PTK2B, RAN, BUD13, BRAP, DNAJB5, PIP4K2C, POLR2H, TOMM22, CBL, NOP10, VAT1, GRHL3, PCDH7, LAMA5,
EAPP, FAHD1, BCL6B, USP20, ESPN, RYBP, POLR3E, ZBTB8A, CDC6, DTYMK, PCNX1, C15orf61, GLUL, LAPTM4B, RELT, GIGYF1, FBLN7, TGFB1, GYS1, DLK2, GCLC, MRPS12, SNORD32A, DTL, AFMID,
ADCY7, TOB1, CCNC, SMARCC2, BLTP3A, CENPB, GATAD2A, ATXN1L, MAPK8, HOXC10, ALOX12P2, TENT4B, GRIFIN, PREX1, TK1, BRPF3, CYSTM1, ADAMTSL5, UBE3D, LTC4S, SNX7, SYT7, ZSWIM7, PSMC5, TMEM95,
UACA, PREP, TPBG, MLXIPL, CA2, FAM161A, HP1BP3, TTC12, ITGA6, BAX, SNX15, TPD52L2, RGS7, FRMD6, STOML2, AHSA1, MRPS14, MCL1, CREB3L1, SMARCD1, CPNE2, SNX16, CDK18, VPS35L, PIERCE2,
ZDHHC1, GALNT10, EPN2, GJC2, RRM2, WDR89, NAP1L1, SCAF11, CIART, HIPK3, CCDC122, DENND4A, PRRX2, E2F2, HS3ST3A1, P3H4, FAR1, MRPL53, KCTD19, SLC39A13, TGFB1I1, CCNE2, RAB27A, FYB2, CRYBG1,
ARHGEF12, CAMK2D, RPL10A, LMO1, MREG, MAN1C1, TCHP, API5, MICAL2, NME8, RPL7, STX3, COG3, OSBPL6, GNPDA1, STIP1, CHCT1, RPP30, TMCO1, SEPTIN7, GHR, ZNF12, SOX10, BAG1, SUN2,
GARS1, ASIC1, ZBTB11, POLR2I, SPAG7, YIPF2, TMEM134, FBXO30, DEF8, SLC4A9, SGCE, RNF38, CTU2, CRK, IRF9, H1-0, NELFE, TMEM158, DVL3, NFX1, ABCB8, MAZ, DUT, ARID3A, ATG9B,
H1-10, NPNT, AMFR, CMTM3, HPS1, PCBD2, GZF1, DCP1B, R3HCC1L, SBDS, AVEN, TFEB, CIPC, SPICE1, GNG7, FAM91A1, PPP1CA, MAST2, PHOSPHO2, CPLANE2, ZNF335, GRIK4, EPB41L4B, PFKFB1, CCDC42,
PTPRVP, TRIM46, DNAJB2, BCL9L, PARM1, SLC35B2, WNT4, FGF18, LHFPL7, ZBTB39, CCT7, RASA4, TMBIM1, SLC5A5, TTLL6, DHX34, SLC44A4, SGPL1, ANGPT1, SNX24, CSGALNACT2, RDH14, MBNL3, LYPD6, HIF1A,
NRBF2, ZC3H12B, ZBTB45, FOS, OAT, KIAA1549, PAFAH2, ATXN2L, NIT2, CEMIP, PPM1J, KLF16, CPNE4, RDH11, S100A13, HEPACAM2, SPTY2D1, NAV1, PKD2, DAP3, PGAP6, GULP1, ATP6V1D, HSPB9, ADAM12,
TSPAN5, RPIA, CD55, PRSS56, TIRAP, CTBP2, DSEL, ARRDC3, EXD1, PFN4, PUF60, CBLN1, SPRTN, WASF1, HYOU1, ZFAT, TMEM67, HOXA10, TMEM250, TTPAL, TP53RK, H2AZ2, RMC1, SFPQ, HEXB,
GALNT2, WDR91, HEBP2, GRSF1, FRAS1, CRYZ, LPCAT4, COL23A1, SAA3P, MIR20A, ITGA7, TBC1D9B, ALDH5A1, GPCPD1, ATP2A2, SLC30A4, AZI2, ARPC5, SLCO2B1, COX14, CD7, NT5C1A, PAGR1, SETD2, THBS1,
SUB1, SPATA20, LMTK2, TMEM170A, ASF1B, DPH3, CAPZA1, MAPK14, ZCCHC14, TOMM5, NBN, SCMH1, KRIT1, ACVR2A, DNPEP, TSEN54, GNAI3, SMIM12, SLC9A5, PTPRJ, NIPBL, BTBD6, GAB1, MAFG, FTSJ3,
SNAPIN, RNF34, NCEH1, ITGA3, FLRT3, RPL36, RAD9B, PPP3R1, AKIRIN1, GGA1, RPS6, IGF1R, LPAR3, ATP11B, FAM234A, ADGRB1, EXOG, KCNJ2, SNX17, PI4K2A, SF3B2, HOXB5, PSMD11, GNAI1, NSFL1C,
MBLAC2, GATA4, METTL5, ZNF821, SEMA4C, MAN2A1, MAPK3, ATRNL1, SHROOM1, MGAT5B, ULK2, RAB43, SUCLG2, VIPAS39, MIR27A, IFIH1, EHD2, PLCL2, PPP1R7, NOC3L, SLC22A7, TAP2, MTFP1, MLF2, ADSS1,
TPM4, EPB41L4A, KDM7A, SYMPK, SBF1, RPL37, SDC2, TMEM201, GAPVD1, PTPRE, KLHDC10, MIR671, COPS5, DHX57, STOML1, PLCD3, RGCC, IRF2BP1, ALG10B, LGALS3BP, UBE3C, ROR1, FBXL7, WNT7B, ARHGEF28,
MMGT1, KLHL11, TAMM41, PBRM1, USP47, MAD2L2, STRA8, PLEKHG5, LANCL3, PSMD6, MATN2, PCED1A, DDX20, ST6GAL1, DKK2, PLEKHA1, HMG20A, IRS2, NUAK1, MIR762, KAT2B, AHCYL1, WNT1, POLQ, DDAH1,
INTS7, IMP3, WBP2, PWWP2A, CLTC, NSMCE3, RRP1, EHBP1L1, ZNF689, DHRS13, CDK5RAP1, FSD1L, FITM2, ASCC3, RNF8, PASK, PKN3, C2CD3, TLNRD1, CSK, PIM3, CREBZF, MYNN, LATS2, SMAD3,
MICOS13, BEST2, ZNF786, ALDOA, NQO2, CCDC9B, RAB31, VILL, AFAP1, RWDD2A, C6orf62, AMACR, RTCA, SLC50A1, WDSUB1, CROCC, CEP170B, CALM1, PCSK7, ATRAID, HNRNPH1, IL6, ZNF398, MSRA, COLGALT1,
CTNNB1, INTS4, GPR135, TAF5L, MRPS23, TANC2, SAMD1, SLC27A3, SLC2A1, RDX, CEP70, INTS15, TTC9B, MED13, CALB2, STAG2, RAB12, RIPOR3, PHLDB2, MOB3B, TBC1D4, RNF126, EXTL3, AIG1, WNT10B,
COA7, OPA3, CELF5, GIMAP8, FBXL6, FAM53B, PLCG1, RASAL2, PCBP3, FMNL3, KCNG2, RNF216, IRAK3, TEX261, AK3, ERH, LTBP2, TEKT4, KMT2E, ABCC5, CEP120, MORN2, NME1, NOMO1, GLI2,
LYL1, WDR70, PTPRM, MRPS33, ADGRB2, CDK6, CIB2, ZNF703, MGLL, PC, PER2, ZC3H10, ZNF280B, LY6G6E, ELOVL7, SUFU, MIR3065, ANKRD46, MRPS16, FBXO28, CPNE3, INSRR, SLC26A6, TTC13, CEP85,
CLEC2D, PIK3CB, CYS1, ZMIZ1, LRP4, RMP64, ADGRA2, LIMD2, ACAA2, ZNF761, ERBB3, MMAA, TMTC2, MYO1H, THEM6, YBX3, CD24, ARHGDIA, CLDN23, ARHGAP39, RUNX1T1, HHIP, PPP5C, MAN2A2, WWTR1,
PPA2, CEP55, HGFAC, PEX10, SFMBT1, PGA5, TM4SF5, CNTFR, LMNB1, MARVELD3, ADAMTS16, ZBTB33, PABIR1, OXNAD1, CBR3, RBBP6, FARP1, CSPP1, PTPRF, PRODH2, GPSM2, BCL7C, TRPC4, KDELR2, LRRC24,
TIGD2, FBXO47, AMIGO2, TMEM168, NOX4, MIPEP, PINK1, FCHSD2, RAB11FIP4, FAM171A1, DPP8, TMEM38A, NASP, B4GALT4, LYZL6, HBEGF, GATA3, PPME1, BRD7, PTHLH, PRKAA1, EOMES, PPARG, HEXA, MRM2,
EIF3F, FAM174C, SLC6A8, CCDC102A, DACT3, TRIM69, SCAI, SLC24A4, GRINA, MIR449B, SLC43A2, SKIC2, SGSM2, PRIM2, NCAM1, TMEM230, DUSP23, FNDC3A, POP5, NDRG3, ADCK2, ZBTB34, FNDC10, SLC17A7, ASS1,
RPS14, FAM241B, RCBTB1, ABLIM2, HOXC5, CALM3, PIKFYVE, NNT, FBXL22, RAB6B, DOK4, SUDS3, PARP3, BORCS5, CYB561, TSC22D4, AVL9, SYNE2, TPPP3, POLM, EPPIN, SPART, PRKAG2, VARS2, ARID2,
CASTOR1, TRIP10, KANSL1L, B3GLCT, RWDD3, SLC25A28, PTGS2, CCDC157, PELI1, SMPD4, NRF1, TAF15, SPIN1, VTI1B, TAFA2, CNKSR3, SELENOF, CDC14A, ZNF688, TXNRD3, ZMYM3, PTPN3, RNF150, ADAR, PDGFA,
PAIP2, NEURL1, DAPK2, PVALB, SIPA1L1, VPS25, PPM1F, NME6, PRSS23, LRCH1, CDK9, PAFAH1B3, UFL1, VPS36, IKBKG, UPK3A, SMIM7, EFNA4, NYAP1, SNORA61, RBM48, DBNL, TRIM44, PDLIM1, RTN4,
P3H1, MIEN1, SLC41A3, UTP25, DAZAP2, IL3RA, SEMA6A, PACRG, SNTA1, FAM151B, ZMYND11, KIAA0513, PLPP2, MAST1, CTSA, ADRA2B, SNRPD1, ATG101, BAG5, DEGS1, KXD1, ZNF219, PLCB3, ARRDC2, CTDSPL,
PPT2, N4BP2, GP9, MAN2C1, SUPT16H, PIGZ, HIRA, SELENOT, ELAC2, PAIP2B, HOOK2, RFX2, TRIB3, SELENOI, RHOB, P3H2, ELF1, H6PD, POU2F1, C10orf90, CARF, FNTA, RRBP1, USP9X, TAB1,
IQGAP2, TNFRSF11A, BAK1, NFKB2, FARS2, CTNNAL1, EEF1AKMT2, TOR1AIP1, AGPAT3, SETD7, WARS2, POGLUT3, ENTPD6, ALKBH4, GAS1, SPHK1, DUS3L, CUTC, RPL13A, ACHE, ZSWIM6, MGST3, MYOD1, ZNF407, FKBP2,
DNMT3L, EIF5A, NDUFAF3, CCDC117, RBM15, THRA, HASPIN, NPPC, LRRC4C, BCL7B, BOLA2, CLSTN1, NEU1, APOA1, HS3ST3B1, ARF5, ATP11A, S1PR3, PPIP5K2, GNPTAB, NREP, NCK2, PTH2R, MORC4, AP1M1,
IFIT2, RDH10, BID, PRKG1, MGAT4B, NDUFA6, AJUBA, EHD3, DUSP2, GDF5, SLX1B, STIMATE, EIF4G2, PDGFD, ISLR2, ZNF444, UBE2F, GPR150, SMIM5, C16orf46, SLC25A38, LRRC58, CASC3, GFI1B, ATN1,
ROM1, S100A7A, MBOAT7, COBLL1, ECT2L, CCSER1, MAP3K15, DPYSL5, OSBPL8, VEGFC, KCNB1, COX17, TAPBP, APEH, EPHB1, MAPT, PLEKHH1, SMU1, EGR2, KYAT3, TRMO, IGF2BP2, MARCHF9, MVD, BCDIN3D,
SMCHD1, PAIP1, RHBDL3, B3GNT1, CLEC18A, EVA1C, OTUD1, DPYSL3, PGRMC2, CAMTA1, LRRC42, PEG10, ZNF595, NECAP1, DUSP3, SGO1, ACVR1, FADD, SELENOM, MEX3D, BASP1, XXYLT1, ING5, EP400, SYNM,
CPLX2, HNRNPH3, MAFA, STX6, JDP2, MAP1B, ERRFI1, KCTD11, URAD, TLK1, IL6ST, TCTN3, NT5C, PIGQ, PRR14, FOXO6, SPMIP4, NR1D2, SLC25A23, SLC25A34, PPP3CA, GTSF1L, PCDHGB3, ELOVL6, ARFGEF2,
NDUFC1, SYN3, HIC1, FAM234B, NKAIN2, SLC35B1, THBD, ARTN, ARK2N, PRMT2IP, HECTD2, TRPV2, CCT5, UTP3, TSHR, PTPN12, NUP188, SLC2A13, TEKT5, LHFPL6, CCDC148, ALKBH7, SLC6A4, TTC19, IDH3G,
FAAP20, FAM3A, MYO10, PUS7, IDH2, MAT2A, TRIM41, GDF2, EGLN1, SHOC2, ZC3H3, FZD5, HCN1, HTR1B, CELSR1, RAE1, BCL2L13, RAB2B, EPDR1, TESMIN, FBXO34, WIPI1, SH2D4B, EEF2, MIR143,
ZMYND10, CENPC, NDUFAF4, WHAMM, TESK1, CAMSAP2, SAMD4A, CCPG1, PXYLP1, ELL2, RUFY4, SMIM13, SCAF8, OTOS, OXTR, RAP1B, CRB2, RRAGA, POPDC1, ATG16L2, CASK, NFKBIA, DTX3L, PACSIN2, LBR,
DDN, CLCN4, MASTL, TXNDC9, FBP2, MSH4, AGAP3, UQCRB, UBE2E3, RIF1, LYRM7, PLEKHO1, SNAP47, RNF141, RCC1, MAP2K1, TCTN1, C9orf85, MRGBP, MAGEL2, VAV3, MYL12A, ZFYVE27, IBTK, F3,
CREB1, RNF139, CABP1, FAF2, RASL10A, FAM3C, QTRT1, MCU, CFAP68, BCLAF1, BMPR2, P3H3, TENT5A, PEX26, ADPRHL1, ZBTB14, INPP1, ZNF704, TRIM65, MARK4, NDUFB10, SDC4, SLC23A2, HSD11B2, NAGA,
SEMA3D, CHPF, DHRS1, PCP4, TSLIG3C, PNISR, PEX5, HLX, CYREN, MAP1A, RAB11A, TENM4, DTNBP1, ABR, MIR19A, WDR38, RHOQ, GGT7, SCRIB, AP5B1, MTHFD2L, EEF2K, NKAIN1, DLG5, SLC2A4,
CACNB2, YAE1, FUCA1, TRAPPC3, ZBTB7C, YIPF1, BTBD18, TOMM6, RAB24, PELI2, PLEKHO2, NSMCE4A, ABTB3, UROD, PLEKHA8, TAB2, FAM20C, RPS17, RFC2, DAAM1, ODC1, ICAM5, CLIP2, CABLES2, WDR26,
FBXO7, ARHGAP42, MSH3, SH3BP2, ZFX, DENND2B, NMUR1, MYOM3, CCDC88A, ZFP90, SLITRK5, IGFBP4, NR4A1, ZFC3H1, ZHX2, NCKIPSD, OPHN1, S100A6, DDO, NPC1, PHYKPL, TIPE2, C1QL4, MIR338, RFFL,
RBL1, RAB33B, PRKAG3, JMJD1C, DNAJC15, MARCHF8, ATP6V1G2, UCKL1, GNG10, VSIR, AHRR, DNASE1L2, NEURL2, MIR484, SLC30A9, PATJ, EIF2B4, SSC5D, CCDC97, GOT2, PCNX2, TSGA10, TLN1, RAB1A, TSEN34,
DENND4B, PRKCE, ERO1B, C6orf89, MED14, SNTB1, SGMS1, IFNB1, UNC5B, MTMR1, PITPNC1, ODR4, ACVR2B, TMEM278, PRR13, COG1, TMEM117, GPR176, PSMD8, RNF115, AARS2, RGL3, ATOH8, C19orf12, POLR3C,
MAGIX, PTMS, FAM222A, ADPRS, DUSP1, ESS2, RFX7, GALNT1, ADORA2B, SH3BP5, EARS2, BLOC1S1, TAF11, H2AC13, ZNF664, COL27A1, TARBP2, C2orf42, HOGA1, ATG12, CPT1A, TINF2, SLC48A1, NDUFB7, DDX55,
MIR615, ALPL, ZNF341, PPM1D, CSNK1D, SIRT1, TRAF4, ARL2, JAGN1, MRPL34, R3HCC1, REXO1, PRKCG, LRRC36, TMEM200A, HIP1R, PTK2, FBXO9, TEDC1, CMTM6, GPRC5B, HNRNPM, CDC42EP2, STT3B, TBL1XR1,
UBE2I, DISP3, CCDC88C, MERTK, MC5R, RNF187, FAM219A, RPS4X, SCRT1, CCDC90B, TBX3, BDH2, KIF21A, MCM5, GRIK2, NLE1, WWOX, TGFBR1, RNF181, CBLC, PATZ1, PIR, EXOSC8, B9D1, N4BP2L2,
FIGNL2, MAPKAPK3, DDIAS, FAM171A2, AP1AR, TSHZ1, LETM1, INTS14, SERPINB6, FLNB, PPP1R10, IPO7, MDM2, DCTPP1, FYTTD1, PRRC2C, LGALS8, RMND5B, ABHD14A, SYNGR2, NHERF4, FADS1, CREG2, LCORL, PCYT1A,
TAGLN, CAMK2G, MAP3K5, MRPL11, PRPH, NR1I2, VAMP5, UCHL5, SECISBP2, MIX23, PYROXD1, ZNF566, REX1BD, TFDP2, PHKG1, ARHGAP45, BBS10, ALS2, PGAM5, EMSY, PANK2, VSIG10, GAA, VPS37D, GINS4,
RAD51D, ADGRL3, PPFIA4, LGI4, GPAA1, FBXL9P, POLD2, RNF41, CHKA, UPF3A, PPP2R5E, EPHA4, NWD1, SLC35F3, ZNF282, NCBP2, IGSF9, STK11, RBM17, FIBIN, NXPH3, LAMC3, CPEB3, MLYCD, GLCCI1,
DDX24, NFKBIL1, TSPAN12, NKIRAS2, GFOD1, DEPTOR, PCDHB6, CD164, IRX5, ANKIB1, PCDHAC1, SEC14L5, SOAT1, MAP3K3, NAGPA, ATOSB, ROCK2, ESYT1, CD96, UBFD1, HAGH, ANAPC5, SOX15, GGCT, ARL4C,
TFAP2C, MAP4K2, SIK1, SNORD19, PDRG1, TRPC4AP, SYN1, NDUFV1, LRIG2, RASGEF1C, PBX3, SERTAD4, TAF10, MAP4K5, RFC3, CNN2, SAAL1, DLX4, HBQ1, TMEM131L, DNLZ, C9orf78, EML2, MYO1D, MED11,
CDH22, MIR196B, ATP5PD, SDC1, SENP6, ARMC7, DENND10, TLR2, GFRA1, PGM3, FAAP100, RINT1, BICDL2, FOXQ1, DBNDD1, FBN1, NKD2, SCAPER, SDAD1, SEMA3G, NEK8, ATP7A, RRP9, TXNRD2, PIP5KL1,
ADAMTS1, WDR12, SEMA5B, MMP15, ADSL, AP4E1, CITED1, SLC35D2, H2AZ1, TWSG1, LRRC41, DRC10, LRRC3C, FLVCR1, NIPSNAP2, TRIM23, EGR3, SLAIN2, ZFR, RPL27, TCF7L1, PDE4A, SPRED1, NOL4, JAK2,
SNORD99, RASA3, USP27X, BECN1, MIR449C, KIFAP3, POC1B, PLEKHA5, RBKS, CITED2, HSPG2, PKIG, TUG1, PDIA3, DNMT3A, SACK1D, PPRC1, CDC42BPG, FAM131B, ZFP28, TRIM8, RILP, CHST2, SLC46A3, USP43,
ARL10, PTPN2, PDS5B, WNT9A, SLC4A3, PPP6R2, FAM187B, MICAL3, CCBE1, CD2BP2, DDX18, ASAP1, DENND1B, ITGB1, GADD45G, SACK1H, MRPL40, THUMPD1, CCNO, ZBTB46, ERCC1, CHMP6, NRIP1, ADK, TBC1D10C,
SWAP70, RAD54L2, PRDX1, EEIG2, DGCR6, UQCC5, MYO1B, SH3PXD2A, CBX4, SOX11, FBXO6, SNX18, RBM15B, HJURP, TUBB2A, ZDHHC2, SLC27A4, UNC45A, TARS3, IRAG1, DGAT1, FAM78B, NHLRC1, ABT1, MXD3,
ZC3H14, EPM2A, BBIP1, POU2AF3, GNG8, GDNF, SLC25A37, MYO7A, ALKBH2, FIG4, CUEDC1, COL9A2, MDGA1, KLF4, PPDPF, SLC25A45, RAI14, VTI1A, RNF167, SLC1A5, PCID2, RASAL1, CALY, CERS2, RPL26,
POMK, NPDC1, HEG1, MIR191, HCRT, DYRK3, CFAP184, ADAP1, PIGW, CFAP43, EYA4, ABHD8, ADAMTSL4, ROMO1, ACYP2, JRK, MTDH, OXA1L, ADPGK, REPIN1, ZC2HC1C, IRF2, REST, CFAP97D1, ANKRD40,
HTR1D, FA2H, GDA, RIN1, HYAL2, SEC14L1, PLPP3, PHLDA1, UBE3A, NCOA2, TMEM247, ANKRD12, KANSL1, TTC14, WNT11, BACE1, STEAP1, NPHP3, ASGR1, TSEN2, ADAM17, TOMM40L, PPP3CC, MPND, LACC1,
LTBP3, RNF11, TPR, CDKL2, SNAPC5, C12orf57, MADCAM1, FRA10AC1, TPRG1L, DVL1, MACROD1, ZFPM1, CPE, H2BC26, C2CD4B, GABPB2, PHLPP1, CHRM4, PDK2, GRK5, HYCC1, SNX21, LIF, ACTB, PPP1R42,
PIEZO1, ARV1, XTBD1, STXBP3, CCDC138, DLL3, MEPCE, PTGFR, RALGDS, PLD2, BABAM2, MRPS26, SNORD83B, TUBA1A, PLEKHB1, TTLL13, CNNM3, ANKRD52, ZFP64, CRY1, MCTP1, NDFIP1, IBA57, RPL22, PHLDA3,
GASK1B, PRELID1, ZBTB25, PPFIA3, NR1H3, CFAP276, CLPB, DNAJC14, EDNRA, ATP8B3, WNK1, FNBP1, MBD4, CREBBP, POC1A, GUF1, PARD6B, SCARA5, TATDN2, CDT1, EDRF1, PDGFB, YEATS2, PITHD1, SNHG5,
KIFC2, ZBTB1, ATP2B1, COL5A1, ABCA1, BBC3, C1orf35, DYNC1LI2, MTSS1, MFAP3L, NRXN1, BCL2, HERC4, FAM156A, ASB6, PEX1, PEX7, TTC21B, ANKRD13D, RNF185, SNORA17A, BIVM, POP7, IRF7, SNORA17B,
PDS5A, CSRNP2, FAM120A, BNIP2, PKD1, DECR2, VEZT, TRIM35, SENP3, ESCO1, PIK3R1, GLIS2, CRYBA2, ACSS2, UTP6, CDCA4, LRFN4, THUMPD2, HM13, KCTD2, KLHL24, MSL3, EBF1, GLUD1, ABCC8,
YPEL2, NABP2, PPFIA1, SLC4A8, CPSF1, TOPORS, NCALD, STUM, SLC29A3, IGSF11, TBC1D10B, HOXA3, TMEM245, PTPN6, TMED4, MACIR, ANKRD17, SCRN1, NPM3, PIGC, TYW3, OLFML2A, NCBP3, YME1L1, THAP4,
ARID1B, GBP3, IL6R, COL14A1, SLCO5A1, GNAZ, FRK, ASNS, UBE2QL1, ZNF397, SH3KBP1, IAH1, OSBPL7, ALDH16A1, MUS81, LMBRD1, DNM1, TLE3, RAB3IL1, SOX12, RCAN3, MIR129-1, SULF2, COL26A1, CACYBP,
CRTC3, NRP1, SCNN1G, MAP3K20, TRAPPC13, ZNF503, LPCAT3, SUMO3, TMX4, KLHL2, RAB5IF, MED20, TRMU, PDZD7, CTSO, TPD52L1, MYO9B, MFSD8, ZNF212, SETMAR, DGKH, GATAD1, DSCR8, ETV2, USF2,
LRRC10B, WIPF2, CEBPA, SRCIN1, KCTD7, NUP210, SAMD5, TSPAN1, ACTL10, RGS9, FKBP10, HS6ST1, ERBIN, DCXR, ACAD10, PIGY, CASD1, LRP1, PIEZO2, LGR5, MXRA8, COL6A2, WFS1, CD47, TSSK6,
RRS1, PLEKHA2, SFXN3, MIR759, PXN, ANKRD13B, TP53, MAP6D1, AGRN, TMEM191C, NUDT5, MBD1, LOC100505478, SARS2, ANAPC2, FHIP2B, CSF1, YWHAH, COX6A1, AIF1L, ADNP, PKNOX2, NFATC1, ITM2C, MIR17,
BRK1, SEC31B, TSTD3P, FKTN, PPARD, TMEM167B, KLF5, TIMM29, RALGAPB, DNAJC12, RSF1, KCNJ11, P2RX5, DEPDC1B, DDHD1, PARD3, TBCC, DDIT4, OCRL, THAP11, TMEM102, CDKN2C, YIPF6, SKIC8, TRPM5,
MXRA7, TMEM270, NCOA1, MTCL1, UBE2O, SLC39A9, VOPP1, COMTD1, PALM, JAG1, DOP1A, ABHD15, PLEKHG4, PHF13, DIPK1A, EOGT, NEMP1, TBC1D1, TMEM147, PPP2R2A, EPS15, CENATAC, SHARPIN, NEMP2, GIN1,
PLXDC1, PPP1R13L, POLR3GL, DLX3, MRGPRE, DOLK, CTBP1, DNAJC7, GXYLT2, GPR108, BSND, EIF2S1, CD300LG, MUM1, TLE5, ADRA1D, CSDC2, RPL41, PPP1R9B, CCN2, FLOT1, CUL5, SYT8, DHRS4, SNHG12,
CIMIP5, NOL9, SH3GLB2, TSC22D1, ACTR1A, B4GALT7, USB1, PRDM1, METTL27, NDUFA13, BOK, ERC1, ATG4B, CCDC71L, CCNY, PGPEP1L, FAM162A, CHGB, OXR1, IFITM3, KLHDC9, PPARGC1B, SPNS2, ASL, HERPUD2,
CTDSP1
